Organism: Saccharomyces cerevisiae S288C
Source: Gene Ontology annotations
Aspect: biological process
Evidence codes: IGI genetic interaction

Genes annotated directly (3):
- SPT23 (Spt23p): involved in, IGI with MGA2 PMID:11855848
- MSN2 (stress-responsive transcriptional activator MSN2): involved in, IGI with MSN4 PMID:15053871; IGI with MSN4 PMID:15483057
- MSN4 (stress-responsive transcriptional activator MSN4): involved in, IGI with MSN2 PMID:15053871; IGI with MSN2 PMID:15483057

Further genes annotated to more specific terms (1):
TIR2

GO term: cellular response to cold
Any process that results in a change in state or activity of a cell (in terms of movement, secretion, enzyme production, gene expression, etc.) as a result of a cold stimulus, a temperature stimulus below the optimal temperature for that organism.
Identifier: GO:0070417
Synonyms: cellular response to cold stress
Parent terms: is a response to cold; is a cellular response to stress
Child terms with annotated genes: cellular response to freezing (3)
